abnormal pupillary reflex
Mus musculus (genes given as human orthologs), Harmonizome dataset MPO Gene-Phenotype Associations

alterations or failure of the pupil to change in diameter as a reflex response to any stimulus (Mammalian Phenotype Ontology, MP_0002638)

Link: http://www.informatics.jax.org/searches/Phat.cgi?id=MP:0002638
Set type: phenotype
Association: gene-phenotype associations from phenotyping studies of knockout mice
Measurement: association by various assays depending on phenotype

Genes (17):
RPL24, MITF, NTRK2, LHFPL2, FGF10, MYO10, PDE6B, CHRNA3, MAF, FZD4, PANK2, RPE65, PHOX2B, FOXE3, EHD1, OPN4, ELMOD1
